Organism: Caenorhabditis elegans
Source: Gene Ontology annotations
Aspect: molecular function
Evidence codes: IBA biological aspect of ancestor; IGI genetic interaction

Genes annotated directly (2):
- oma-1 (CCCH-type zinc finger protein oma-1): enables, IGI with oma-2 PMID:25261697; IBA
- oma-2 (CCCH-type zinc finger protein oma-2): enables, IGI with oma-1 PMID:25261697; IBA

Genes annotated directly: enables, IBA (20):
C35D6.4 ccch-1 ccch-2 ccch-5 cpb-1 cpb-2 cpb-3 dct-13 F38C2.7 gla-3 gyf-1 mex-1 mex-5 mex-6 moe-3 pie-1 pos-1 Y116A8C.19 Y116A8C.20 Y60A9.3

GO term: mRNA regulatory element binding translation repressor activity
Antagonizes the ribosome-mediated translation of mRNA into a polypeptide via direct binding (through a selective and non-covalent interaction) to nucleic acid.
Identifier: GO:0000900
Synonyms: translation repressor activity, mRNA regulatory element binding
Parent terms: is a translation repressor activity
